Organism: Homo sapiens
Source: Human Phenotype Ontology gene annotations

Genes with this phenotype in their diseases (71):
- CTLA4 (cytotoxic T-lymphocyte associated protein 4): Granulomatosis with polyangiitis (ORPHA:900, very frequent)
- CD79A (CD79a molecule): Autosomal non-syndromic agammaglobulinemia (ORPHA:33110, very frequent)
- BTK (Bruton tyrosine kinase): X-linked agammaglobulinemia (ORPHA:47, very frequent); isolated growth hormone deficiency type III (OMIM:307200)
- DNAJC21 (DnaJ heat shock protein family (Hsp40) member C21): Shwachman-Diamond syndrome (ORPHA:811, occasional)
- HLA-DPA1 (major histocompatibility complex, class II, DP alpha 1): Granulomatosis with polyangiitis (ORPHA:900, very frequent)
- RUNX2 (RUNX family transcription factor 2): Cleidocranial dysplasia (ORPHA:1452, frequent)
- CEACAM3 (CEA cell adhesion molecule 3): Cystic fibrosis (ORPHA:586, occasional)
- PSMB4 (proteasome 20S subunit beta 4): proteasome-associated autoinflammatory syndrome 3 (OMIM:617591)
- DNMT3B (DNA methyltransferase 3 beta): immunodeficiency-centromeric instability-facial anomalies syndrome 1 (OMIM:242860)
- DCTN4 (dynactin subunit 4): Cystic fibrosis (ORPHA:586, occasional)
- IRF1 (interferon regulatory factor 1): immunodeficiency 117 (OMIM:620668, 1/2)
- PNP (purine nucleoside phosphorylase): purine nucleoside phosphorylase deficiency (OMIM:613179)
- NHEJ1 (non-homologous end joining factor 1): Cernunnos-XLF deficiency (OMIM:611291, 1/1)
- ELANE (elastase, neutrophil expressed): Cyclic neutropenia (ORPHA:2686, very frequent)
- IGHM (immunoglobulin heavy constant mu): Autosomal non-syndromic agammaglobulinemia (ORPHA:33110, very frequent)
- PTCRA (pre T cell antigen receptor alpha): immunodeficiency 126, susceptibility to (OMIM:620931, 1/1)
- PIK3CD (phosphatidylinositol-4,5-bisphosphate 3-kinase catalytic subunit delta): Autosomal non-syndromic agammaglobulinemia (ORPHA:33110, very frequent)
- KCNN4 (potassium calcium-activated channel subfamily N member 4): Cystic fibrosis (ORPHA:586, occasional)
- EDNRA (endothelin receptor type A): Cystic fibrosis (ORPHA:586, occasional)
- MIF (macrophage migration inhibitory factor): Cystic fibrosis (ORPHA:586, occasional)
- PTPN22 (protein tyrosine phosphatase non-receptor type 22): Granulomatosis with polyangiitis (ORPHA:900, very frequent)
- CD79B (CD79b molecule): Autosomal non-syndromic agammaglobulinemia (ORPHA:33110, very frequent)
- NBN (nibrin): Nijmegen breakage syndrome (OMIM:251260)
- SERPINA1 (serpin family A member 1): Cystic fibrosis (ORPHA:586, occasional)
- PRTN3 (proteinase 3): Granulomatosis with polyangiitis (ORPHA:900, very frequent)
- CFTR (CF transmembrane conductance regulator): Cystic fibrosis (ORPHA:586, occasional)
- TRAF3 (TNF receptor associated factor 3): immunodeficiency 132B (OMIM:621096, 1/9)
- IL2RG (interleukin 2 receptor subunit gamma): combined T cell and B cell immunodeficiency (OMIM:312863)
- FOXN1 (forkhead box N1): T-cell immunodeficiency with thymic aplasia (ORPHA:83471, occasional)
- CYBC1 (cytochrome b-245 chaperone 1): Chronic granulomatous disease (ORPHA:379, very frequent)
- CLCA4 (chloride channel accessory 4): Cystic fibrosis (ORPHA:586, occasional)
- ADA (adenosine deaminase): T-B-NK- severe combined immunodeficiency due to adenosine deaminase deficiency (ORPHA:277, frequent); severe combined immunodeficiency, autosomal recessive, T cell-negative, B cell-negative, NK cell-negative, due to adenosine deaminase deficiency (OMIM:102700)
- GCLC (glutamate-cysteine ligase catalytic subunit): Cystic fibrosis (ORPHA:586, occasional)
- FMR1 (fragile X messenger ribonucleoprotein 1): Fragile X syndrome (ORPHA:908, frequent)
- HMOX1 (heme oxygenase 1): Cystic fibrosis (ORPHA:586, occasional)
- IGLL1 (immunoglobulin lambda like polypeptide 1): Autosomal non-syndromic agammaglobulinemia (ORPHA:33110, very frequent)
- SLC9A3 (solute carrier family 9 member A3): Cystic fibrosis (ORPHA:586, occasional)
- RFX5 (regulatory factor X5): Immunodeficiency by defective expression of MHC class II (ORPHA:572, frequent)
- EFL1 (elongation factor like GTPase 1): Shwachman-Diamond syndrome (ORPHA:811, occasional)
- ATM (ATM serine/threonine kinase): ataxia telangiectasia (OMIM:208900)
- LRRC8A (leucine rich repeat containing 8 VRAC subunit A): Autosomal non-syndromic agammaglobulinemia (ORPHA:33110, very frequent)
- TCF3 (transcription factor 3): Autosomal non-syndromic agammaglobulinemia (ORPHA:33110, very frequent)
- IGSF3 (immunoglobulin superfamily member 3): familial congenital nasolacrimal duct obstruction (OMIM:149700, occasional)
- NME8 (NME/NM23 family member 8): primary ciliary dyskinesia 6 (OMIM:610852)
- NCF2 (neutrophil cytosolic factor 2): Chronic granulomatous disease (ORPHA:379, very frequent)
- SLC11A1 (solute carrier family 11 member 1): Cystic fibrosis (ORPHA:586, occasional)
- IRF8 (interferon regulatory factor 8): immunodeficiency 32B (OMIM:226990)
- HFE (homeostatic iron regulator): Cystic fibrosis (ORPHA:586, occasional)
- CXCR4 (C-X-C motif chemokine receptor 4): WHIM syndrome (ORPHA:51636, occasional)
- STX1A (syntaxin 1A): Cystic fibrosis (ORPHA:586, occasional)
- NCF4 (neutrophil cytosolic factor 4): Chronic granulomatous disease (ORPHA:379, very frequent)
- SLC6A14 (solute carrier family 6 member 14): Cystic fibrosis (ORPHA:586, occasional)
- RFXAP (regulatory factor X associated protein): Immunodeficiency by defective expression of MHC class II (ORPHA:572, frequent)
- TGFB1 (transforming growth factor beta 1): Cystic fibrosis (ORPHA:586, occasional)
- SPI1 (Spi-1 proto-oncogene): Autosomal non-syndromic agammaglobulinemia (ORPHA:33110, very frequent)
- DNAAF3 (dynein axonemal assembly factor 3): primary ciliary dyskinesia 2 (OMIM:606763)
- SBDS (SBDS ribosome maturation factor): Shwachman-Diamond syndrome (ORPHA:811, occasional)
- CIITA (class II major histocompatibility complex transactivator): Immunodeficiency by defective expression of MHC class II (ORPHA:572, frequent)
- HLA-DPB1 (major histocompatibility complex, class II, DP beta 1): Granulomatosis with polyangiitis (ORPHA:900, very frequent)
- CEACAM6 (CEA cell adhesion molecule 6): Cystic fibrosis (ORPHA:586, occasional)
- BLNK (B cell linker): Autosomal non-syndromic agammaglobulinemia (ORPHA:33110, very frequent)
- SLC26A9 (solute carrier family 26 member 9): Cystic fibrosis (ORPHA:586, occasional)
- WAS (WASP actin nucleation promoting factor): Wiskott-Aldrich syndrome (ORPHA:906, very frequent)
- NF1 (neurofibromin 1): Neurofibromatosis type 1 due to NF1 mutation or intragenic deletion (ORPHA:363700, very rare)
- NCF1 (neutrophil cytosolic factor 1): Chronic granulomatous disease (ORPHA:379, very frequent)
- MGP (matrix Gla protein): Keutel syndrome (OMIM:245150)
- CYBA (cytochrome b-245 alpha chain): Chronic granulomatous disease (ORPHA:379, very frequent)
- RFXANK (regulatory factor X associated ankyrin containing protein): Immunodeficiency by defective expression of MHC class II (ORPHA:572, frequent)
- PIK3R1 (phosphoinositide-3-kinase regulatory subunit 1): Autosomal non-syndromic agammaglobulinemia (ORPHA:33110, very frequent)
- GSTM3 (glutathione S-transferase mu 3): Cystic fibrosis (ORPHA:586, occasional)
- CYBB (cytochrome b-245 beta chain): Chronic granulomatous disease (ORPHA:379, very frequent)

Further genes annotated to more specific terms (110):
- DNAH5 (dynein axonemal heavy chain 5)
- PSMB8 (proteasome 20S subunit beta 8)
- CLXN (calaxin)
- CFAP52 (cilia and flagella associated protein 52)
- RAC2 (Rac family small GTPase 2)
- PGM3 (phosphoglucomutase 3)
- MDM4 (MDM4 regulator of p53)
- NFKBIA (NFKB inhibitor alpha)
- ODAD4 (outer dynein arm docking complex subunit 4)
- CFAP74 (cilia and flagella associated protein 74)
- MCIDAS (multiciliate differentiation and DNA synthesis associated cell cycle protein)
- TNFRSF13C (TNF receptor superfamily member 13C)
- DNAAF5 (dynein axonemal assembly factor 5)
- IKBKG (inhibitor of nuclear factor kappa B kinase regulatory subunit gamma)
- LIG4 (DNA ligase 4)
- ZNF341 (zinc finger protein 341)
- COL5A2 (collagen type V alpha 2 chain)
- DNAJB13 (DnaJ heat shock protein family (Hsp40) member B13)
- CFAP298 (cilia and flagella associated protein 298)
- CD19 (CD19 molecule)
- NFKB2 (nuclear factor kappa B subunit 2)
- TTC12 (tetratricopeptide repeat domain 12)
- FOXJ1 (forkhead box J1)
- DNAAF4 (dynein axonemal assembly factor 4)
- IRF4 (interferon regulatory factor 4)
- RSPH1 (radial spoke head component 1)
- COL5A1 (collagen type V alpha 1 chain)
- DNAAF11 (dynein axonemal assembly factor 11)
- DNAH7 (dynein axonemal heavy chain 7)
- DNAH1 (dynein axonemal heavy chain 1)
- BRWD1 (bromodomain and WD repeat domain containing 1)
- RSPH3 (radial spoke head 3)
- TBX1 (T-box transcription factor 1)
- CCNO (cyclin O)
- IKBKB (inhibitor of nuclear factor kappa B kinase subunit beta)
- TNFRSF9 (TNF receptor superfamily member 9)
- MAU2 (MAU2 sister chromatid cohesion factor)
- DRC2 (dynein regulatory complex subunit 2)
- WFDC2 (WAP four-disulfide core domain 2)
- NFKB1 (nuclear factor kappa B subunit 1)
- ICOSLG (inducible T cell costimulator ligand)
- ITPR3 (inositol 1,4,5-trisphosphate receptor type 3)
- ICOS (inducible T cell costimulator)
- ADA2 (adenosine deaminase 2)
- DAW1 (dynein assembly factor with WD repeats 1)
- IGHG2 (immunoglobulin heavy constant gamma 2 (G2m marker))
- CFI (complement factor I)
- SEC61A1 (SEC61 translocon subunit alpha 1)
- RNF168 (ring finger protein 168)
- SPEF2 (sperm flagellar and cilia associated 2)
- CFAP45 (cilia and flagella associated protein 45)
- IL17RA (interleukin 17 receptor A)
- ZMYND10 (zinc finger MYND-type containing 10)
- ODAD1 (outer dynein arm docking complex subunit 1)
- IKZF2 (IKAROS family zinc finger 2)
- DRC1 (dynein regulatory complex subunit 1)
- ODAD3 (outer dynein arm docking complex subunit 3)
- DNAAF2 (dynein axonemal assembly factor 2)
- FCGR2A (Fc gamma receptor IIa)
- TNFRSF13B (TNF receptor superfamily member 13B)
- PRKCD (protein kinase C delta)
- CFAP300 (cilia and flagella associated protein 300)
- CR2 (complement C3d receptor 2)
- IVNS1ABP (influenza virus NS1A binding protein)
- LRBA (LPS responsive beige-like anchor protein)
- NEK10 (NIMA related kinase 10)
- STK4 (serine/threonine kinase 4)
- ALMS1 (ALMS1 centrosome and basal body associated protein)
- TAP2 (transporter 2, ATP binding cassette subfamily B member)
- SPAG1 (sperm associated antigen 1)
- DOCK8 (dedicator of cytokinesis 8)
- AIRE (autoimmune regulator)
- TMCO1 (transmembrane and coiled-coil domains 1)
- TAP1 (transporter 1, ATP binding cassette subfamily B member)
- DNAI2 (dynein axonemal intermediate chain 2)
- STXBP2 (syntaxin binding protein 2)
- DNAH9 (dynein axonemal heavy chain 9)
- LRRC56 (leucine rich repeat containing 56)
- STK36 (serine/threonine kinase 36)
- IL21R (interleukin 21 receptor)
- USB1 (U6 snRNA biogenesis phosphodiesterase 1)
- NME5 (NME/NM23 family member 5)
- GAS2L2 (growth arrest specific 2 like 2)
- SH3KBP1 (SH3 domain containing kinase binding protein 1)
- HYDIN (HYDIN axonemal central pair apparatus protein)
- CCDC40 (coiled-coil domain 40 molecular ruler complex subunit)
- RPGR (retinitis pigmentosa GTPase regulator)
- IGKC (immunoglobulin kappa constant)
- ODAD2 (outer dynein arm docking complex subunit 2)
- DNAAF6 (dynein axonemal assembly factor 6)
- FCGR3A (Fc gamma receptor IIIa)
- ACP5 (acid phosphatase 5, tartrate resistant)
- DRC4 (dynein regulatory complex subunit 4)
- DNAL1 (dynein axonemal light chain 1)
- DNAI1 (dynein axonemal intermediate chain 1)
- DNAAF1 (dynein axonemal assembly factor 1)
- DNAH11 (dynein axonemal heavy chain 11)
- MAGT1 (magnesium transporter 1)
- CFAP221 (cilia and flagella associated protein 221)
- CCDC39 (coiled-coil domain 39 molecular ruler complex subunit)
- SPINK5 (serine peptidase inhibitor Kazal type 5)
- SASH3 (SAM and SH3 domain containing 3)
- CSPP1 (centrosome and spindle pole associated protein 1)
- TBK1 (TANK binding kinase 1)
- UNC119 (unc-119 lipid binding chaperone)
- DNAAF19 (dynein axonemal assembly factor 19)
- RSPH4A (radial spoke head component 4A)
- OFD1 (OFD1 centriole and centriolar satellite protein)
- RSPH9 (radial spoke head component 9)
- IRF2BP2 (interferon regulatory factor 2 binding protein 2)

Phenotype: Sinusitis
Inflammation of the paranasal sinuses owing to a viral, bacterial, or fungal infection, allergy, or an autoimmune reaction.
Identifier: HP:0000246
Synonyms: Sinus inflammation
Parent terms: is a Abnormal paranasal sinus morphology; is a Increased inflammatory response; is a Unusual upper respiratory tract infection
Child terms with annotated genes: Recurrent sinusitis (81); Chronic sinusitis (72)
